Golgi calcium ion transport
Macaca mulatta, Gene Ontology annotations

The directed movement of calcium ions (Ca2+) into, out of or within the Golgi apparatus.

Identifier: GO:0032472
Synonyms: Golgi calcium transport
Parent terms: is a calcium ion transport
Aspect: biological process
Evidence codes: IBA biological aspect of ancestor; IEA electronic annotation

Genes annotated directly (2):
- ATP2C1 (ATPase secretory pathway Ca2+ transporting 1): involved in, IEA
- TMEM165 (transmembrane protein 165): involved in, IBA; IEA
